Organism: Mus musculus
Source: CellMarker 2.0
Tissue: Kidney
Condition: normal

Marker genes (7):
- C1qb (complement component 1, q subcomponent, beta polypeptide): experiment (PMID 33859189)
- Cd3d (CD3 antigen, delta polypeptide): experiment (PMID 33176333)
- Cd79a (CD79A antigen (immunoglobulin-associated alpha)): experiment (PMID 33176333)
- Cpa3 (carboxypeptidase A3, mast cell): experiment (PMID 33176333)
- Folr2 (folate receptor beta): experiment (PMID 33176333)
- Prf1 (perforin 1 (pore forming protein)): experiment (PMID 33176333)
- Ptprc (protein tyrosine phosphatase receptor type C): experiment (PMID 33176333)

Cell type: Immune cell, Kidney
Cell Ontology: CL:0000738
Papers: Decoding myofibroblast origins in human kidney fibrosis. Nature 2020 (PMID 33176333) | Single cell regulatory landscape of the mouse kidney highlights cellular differentiation programs and disease targets. Nature communications 2021 (PMID 33859189)
